Organism: Homo sapiens
Source: Enrichr library GO Biological Process 2026
Set type: genes annotated to a Gene Ontology biological process
Resource: http://www.geneontology.org/

Genes (27):
- ARAP1 (ArfGAP with RhoGAP domain, ankyrin repeat and PH domain 1)
- ARHGAP28 (Rho GTPase activating protein 28)
- ARHGAP6 (Rho GTPase activating protein 6)
- ARHGEF18 (Rho/Rac guanine nucleotide exchange factor 18)
- CGNL1 (cingulin like 1)
- CLASP1 (cytoplasmic linker associated protein 1)
- CLASP2 (cytoplasmic linker associated protein 2)
- DLC1 (DLC1 Rho GTPase activating protein)
- F11R (F11 receptor)
- INPP5K (inositol polyphosphate-5-phosphatase K)
- MYOC (myocilin)
- PAK2 (p21 (RAC1) activated kinase 2)
- PFN1 (profilin 1)
- PHLDB2 (pleckstrin homology like domain family B member 2)
- PIK3R1 (phosphoinositide-3-kinase regulatory subunit 1)
- PPFIA1 (PPFI scaffold protein A1)
- PRKN (parkin RBR E3 ubiquitin protein ligase)
- RAB40B (RAB40B, member RAS oncogene family)
- RHPN1 (rhophilin Rho GTPase binding protein 1)
- RHPN2 (rhophilin Rho GTPase binding protein 2)
- SHANK1 (SH3 and multiple ankyrin repeat domains 1)
- SHANK3 (SH3 and multiple ankyrin repeat domains 3)
- TACSTD2 (tumor associated calcium signal transducer 2)
- TJP1 (tight junction protein 1)
- TMEFF2 (transmembrane protein with EGF like and two follistatin like domains 2)
- WAS (WASP actin nucleation promoting factor)
- WASF2 (WASP family member 2)

Set: Negative Regulation of Actin Filament Bundle Assembly (GO:0032232)
